Gene list: PMC9528698-NIHMS1835045-supplement-Supp Table 11 14.xlsx-TTN control-Gene TTN
Species: Homo sapiens
Database: Enrichr library Rummagene kinases
Study: PMC9528698
Set type: gene sets mined from supplementary tables of open-access papers
Resource: https://rummagene.com/

Genes (498):
ABAT ABCG2 ABHD17C ABTB2 ACADL ACE2 ACKR4 ACSL4 ACSS3 ADAMTS13 ADGRL3 ADO AGPAT5 AKTIP ALDH6A1 ALDOB AMPH ANKRA2 ANKRD33B ANKRD42 ANTXR1 ANTXR2 AP3M2 APBB3 APPL2
ARHGAP24 ARHGAP26 ARHGAP42 ARRDC3 ARSJ ASIP ATAD2 ATG13 ATG2B ATOH8 ATOSA ATP10D ATP2C1 ATP8B2 ATPSCKMT ATRIP AZIN1 B3GALNT2 B3GALT5 BACH2 BAIAP2 BBOF1 BCL2 BCL2L1 BCL9
BEX1 BEX2 BHMT2 BICD1 BLMH BPNT1 BRCA1 BRD8 BRSK1 BTBD8 C1QTNF7 C5AR1 C6 CA2 CARMIL1 CASD1 CASTOR2 CASTOR3P CAT CBFB CC2D2A CCDC122 CCDC28A CCDC6 CCDC93
CCND1 CDC14A CDKL5 CEP43 CEP44 CFAP221 CHD1L CHIC2 CHKA CHRNE CHST10 CHST3 CLEC16A CLHC1 CNST COLQ COPS7B COPZ2 COX15 CPED1 CRACR2A CRB1 CREB5 CRIM1 CSGALNACT2
CXCL17 CYLD CYP2U1 DAAM2 DCBLD2 DDX60 DHRS11 DHRS3 DIXDC1 DMTF1 DNAAF5 DOCK5 DPYSL2 DSC1 DUSP11 DUSP15 DYNC1LI1 E2F3 ECHDC3 EDA2R EDNRA EED EFCAB7 EIF4E3 EIF4EBP2
ELK1 ELOVL6 EPB41L4B EPHA7 ERAP1 ERI2 ERMAP ERMARD ERRFI1 ETV5 EXOC6 EXT1 FAM161A FAM169A FAM186A FAM204A FAM221A FAM47E FAM47E-STBD1 FAXDC2 FBXW11 FGD4 FGFR1OP2 FGL2 FKBP5
FLACC1 FLI1 FMO4 FNDC3B FOXO1 FOXO3 FOXP4 FRAT2 FRRS1 FUS GABPB2 GABRB1 GEMIN8 GEN1 GFOD1 GIN1 GLRB GLRX GLS GLT8D2 GOLGA7B GPCPD1 GPR137C GPR173 GPX2
GPX7 GREB1 GREB1L GRK3 GSR GXYLT1 HACL1 HBP1 HDAC7 HEBP2 HEG1 HEPH HLF HLTF HMGN1 HMGN2 HSD17B12 HSPH1 HYAL4 IFT54 IGSF10 IL31RA ILDR2 IMPA1 INTS2
INTU IPO11 IQUB IRF6 JAK1 JAK2 JARID2 KATNIP KCNA4 KCNAB2 KCNJ3 KCTD1 KIAA0825 KIAA1217 KIF13A KIFAP3 KLF9 KLHL3 KLHL36 KRABD3 KYAT3 LDLRAD4 LEPR LGI4 LIN7A
LMO7 LMOD1 LPIN1 LTBP1 MADD MAEL MAOA MAP2 MAP3K3 MAP6 MARF1 MATN2 MBOAT2 MCAM MEAF6 MED12L MED14 MFAP3 MPP4 MRPS31 MSH3 MSS51 MTFR1 MTM1 MTMR14
MTURN MTUS1 MYLK NAA16 NAAA NCBP3 NCKIPSD NEK3 NEURL1B NFATC2 NFE2L1 NHLRC3 NPPB NPR3 NSUN2 NUP50 NUP62CL OGDHL OGT OIP5 OSBPL11 OSBPL1A OSBPL6 OSER1 OSGIN2
P2RY12 P2RY14 PACSIN1 PAFAH2 PALM2AKAP2 PAQR3 PARP8 PARVA PCSK5 PDCD4 PDE3B PDE7A PDLIM1 PDZD2 PGAP2 PHF21B PHLPP2 PHYHD1 PIK3IP1 PIK3R1 PITX3 PKD2 PLA2G5 PLAAT1 PLCE1
PLCXD2 PM20D2 POC1B POLR1E PPARA PPM1B PPP1CB PPP2CB PRICKLE1 PRICKLE2 PRKD1 PROS1 PTCH1 PTK2B PTPN1 PTPN11 PTPN14 PTPN3 PUS10 PWWP3B PYROXD1 RAB11FIP1 RALB RANBP17 RAPGEF3
RASAL2 RASL11B RASSF9 RBKS RBL2 RBPMS RELL1 RHBDL2 RHOBTB1 RIDA RMDN2 RMND5A RNF146 RNF217 RORA RPE RPEL1 RPGR RPS6KA2 RRAS2 RYBP SAMHD1 SCARB2 SCGB3A2 SDR42E1
SDSL SEC61A2 SEL1L SELENOP SEPTIN4 SETDB2 SFRP5 SGCE SGTB SH3RF3 SHC4 SHOC1 SHQ1 SIRPA SLAIN2 SLC15A4 SLC16A6 SLC16A9 SLC1A3 SLC25A27 SLC25A29 SLC25A30 SLC35G1 SLC38A6 SLC43A2
SLC46A3 SLC48A1 SLC4A7 SLC66A2 SLC6A6 SLC7A8 SLC9B1 SLU7 SLX4IP SMAD6 SMAD9 SMC6 SMOC2 SNAP47 SNCA SNTA1 SOBP SOCS1 SOCS2 SOD2 SORT1 SOS2 SPATA6L SPDYA SPIN1
SPINK1 SPRED1 SPRED2 SPSB1 SRCIN1 SRGAP3 SRRD STARD4 STAT4 STKLD1 STRADB STX19 SYN3 SYNE2 SYNE3 TACR1 TANC2 TAPT1 TBC1D1 TBC1D8 TCAIM TECTA TENT2 TFB2M THOC5
TINAG TMEM185A TMEM266 TMEM71 TMEM8B TMTC1 TPM3 TPP2 TPST1 TPST2 TRAK2 TRIM23 TRNP1 TRPC1 TRUB1 TSSK3 TTLL7 TUB TUBE1 TXLNB UACA UBA5 UBALD2 UBOX5 UBR4
ULK1 UNC80 UPP1 URB1 USP38 USP53 USP6NL UST VCL VWA5B1 WASL WDPCP WDR31 WDR35 WNT9A XPO1 XPR1 YPEL1 YWHAG ZBTB1 ZBTB16 ZDHHC14 ZDHHC18 ZDHHC21 ZMAT1
ZMIZ1 ZNF106 ZNF117 ZNF136 ZNF142 ZNF189 ZNF333 ZNF423 ZNF471 ZNF490 ZNF516 ZNF518A ZNF595 ZNF708 ZNF716 ZNF718 ZNF726 ZNF728 ZNF732 ZNF827 ZNF90 ZRANB1 ZSCAN20
